# regulation of calcium ion transmembrane transporter activity (GO:1901019)

Organism: Homo sapiens
Source: miEAA, GO Annotations indirect mature

microRNAs (4):
hsa-miR-122-5p hsa-miR-335-5p hsa-miR-647 hsa-miR-877-3p
